Relations of Homo sapiens TPCN1 in MSigDB transcription factor motif sets, through Pathway Commons

TPCN1 has its expression controlled by HNF4A; ITGAL; MIF; MYOD1; MYOG; PITX2; PPARA; REPIN1; RFX1; SP1; UBP1.